Organism: Mus musculus
Source: Alliance of Genome Resources curated wild-type expression
Aspect: anatomical structure

Genes expressed here (10):
- Gsdma2 (gasdermin A2): (TS28, RNA in situ) PMID:17350798
- Gsdma3 (gasdermin A3): (TS28, RNA in situ) PMID:17350798
- Gsdmc4 (gasdermin C4): (TS28, RNA in situ) PMID:17350798
- Arf4 (ARF GTPase 4): (TS23, RNA in situ) PMID:21267068
- Tff3 (trefoil factor 3, intestinal): (TS25, immunohistochemistry) PMID:28485250; (TS26, immunohistochemistry) PMID:28485250
- Gsdmc2 (gasdermin C2): (TS28, RNA in situ) PMID:17350798
- Trim24 (tripartite motif-containing 24): (TS26, RNA in situ) PMID:10525195
- Gsdmc3 (gasdermin C3): (TS28, RNA in situ) PMID:17350798
- Gsdma (gasdermin A): (TS28, RNA in situ) PMID:17350798
- Gsdmc (gasdermin C): (TS28, RNA in situ) PMID:17350798

Further genes annotated to more specific terms (35):
Edn1, Stx19, Pgc, Vsig1, Gper1, Gpx1, Isl1, Mki67, Cdh1, Tnfrsf19, Cldn18, Dsc2, Inhbb, Dsg2, Cblif, Tjp1, Epcam, Iqgap3, Muc6, Serpinh1, Bhlha15, Pdx1, Ctnnb1, Acta2, Runx3,
Nkx6-2, Tacstd2, Lgr5, Gja1, Gata4, Cd44, Msi1, Pcdh19, Pepf, Nkx6-3

Structure: stomach glandular region mucosa
Identifier: EMAPA:27167
Synonyms: stomach glandular region glandular mucous membrane
Parent terms: is a stomach mucosa; part of stomach glandular region
Child terms with annotated genes: stomach glandular region epithelium (29); stomach glandular region lamina propria (1); stomach glandular region muscularis mucosa (2); stomach glandular region gastric gland (12)
